Organism: Xenopus tropicalis
Source: Alliance of Genome Resources disease annotations
Evidence codes: IEA electronic annotation

Associated genes (2):
- exoc5 (exocyst complex component 5): implicated via orthology, IEA based on exoc5 (Dre)
- gata5 (GATA binding protein 5): implicated via orthology, IEA based on GATA5 (Hsa)

Further genes annotated to more specific terms (9):
- enpp1 (ectonucleotide pyrophosphatase/phosphodiesterase 1)
- fto (FTO alpha-ketoglutarate dependent dioxygenase)
- il6 (interleukin 6)
- lmna (lamin A/C)
- mmp2 (matrix metallopeptidase 2)
- nkx2-5 (NK2 homeobox 5)
- notch1 (notch 1 receptor)
- robo4 (roundabout guidance receptor 4)
- smad6 (SMAD family member 6)

Disease: bicuspid aortic valve disease
An aortic valve disease that is characterized by the presence of abnormal two-leaflet aortic valve in at least 2 first-degree relatives.
Identifier: DOID:0080332
Synonyms: BAV; bicuspid aortic valve; familial bicuspid aortic valve
Parent terms: is a aortic valve disease
Child terms with annotated genes: aortic valve disease 1 (3); aortic valve disease 2 (5); aortic valve disease 3 (1)
